Relations of Homo sapiens CARNMT1 in MSigDB transcription factor motif sets, through Pathway Commons

CARNMT1 has its expression controlled by EGR1; MEF2A; NRF1; SP1.